partially
Homo sapiens, Harmonizome dataset GeneRIF Biological Term Annotations

Set type: biological term
Association: gene-biological term associations from literature-supported statements describing functions of genes
Measurement: association by literature curation

Genes (752):
GATA6, PTPN11, LAMP1, TNFRSF6B, REL, BGLAP, ABCA3, CNTNAP2, WNT1, AVP, PLTP, SEPTIN9, NAA10, DRD1, PPARD, KLK3, TRPC4, RNF43, FOXA2, SLCO1A2, AKAP5, SELENOP, MIR329-1, TSHR, EGFR,
JUN, CCR5, CYP2D6, RECK, COL4A3, WWTR1, IL4, FGF18, LATS1, MIR210, NTF4, TLR4, TMPRSS2, F11R, HSF1, ACTN2, TP53, SELE, AGER, SIRT1, GSTT1, LPL, NR1H3, RARA, FOXM1,
CXCL8, PAPPA, NQO1, IL2RG, HTRA1, PTGER1, TERT, TF, CX3CR1, MECP2, MIR10B, SLCO1B3, FASN, SFRP1, CYP27B1, VIM, MGMT, TYMS, NR0B1, SPINK1, MIR302A, SST, SRC, GADD45GIP1, HAVCR2,
ZNF23, CDKN2A, ITGB3, RB1, ITGB1, HBEGF, CHGA, ANXA2, MAPK12, LIF, DNAJB4, CANX, PRKAR1A, ZBTB16, LGALS9, NGFR, PARK7, MAPK14, MIR326, LEP, PLCG1, DNLZ, CST3, CFH, MDM4,
RPSA, PML, SEPTIN2, FCGR3B, ROCK2, YWHAG, MAP2K1, MIR96, PPARG, SPP1, SCGB1A1, CTLA4, ABCG2, ADH7, IER3, ADGRA3, WT1, SNX2, KDR, KDM6B, TIAM1, GJB2, MAP1LC3A, NCOA3, CD209,
GAP43, ADAMTS13, MAPK1, KDM1A, ADAR, RPA2, NOS2, LAMTOR5, CRYBB2, ABCF3, BMP7, IL21, PRKCG, PAX8, ANXA5, COL5A1, PECAM1, TCF3, B2M, RGR, IFNA1, NID1, TPT1, PRF1, UBE2I,
NPPC, AVPR2, USP7, ERBB2, SLCO1B1, KRT5, SERPINH1, TGFB2, MITF, FCGR3A, ZFYVE26, HRH2, MTHFR, PRKAA1, MALT1, TTR, F2, APBA2, BAK1, KIT, GATA4, MIR34A, NAMPT, WWOX, TYMP,
FGF2, PROM1, KL, OSMR, PRSS2, DLL1, HECTD3, HAMP, LGALS3, MPO, PLA2G4A, CDK5RAP3, MIR125B1, RBP2, TOP2A, SDHB, APOBEC3G, HOXB13, VWCE, FOLH1, DNM2, MYB, SLC22A1, DTX3, ABCC8,
SERPINA3, NPPB, VHL, CRTC1, KDM5A, RAF1, STAT3, SPARC, F5, IL18, CRKL, ABL1, TGFB1I1, XIAP, SHH, NR3C1, PCSK1, NGB, MMP1, PRKAA2, PDIA3, VCP, HDAC1, HDAC2, DKK1,
BTK, ADIPOR1, CYP3A5, RET, GLTP, BACH2, GHRL, FLNA, VEGFA, CTNNB1, ATRX, INSR, HLA-DRB5, PLEKHO1, TERC, MIR421, USP16, CXCL12, HEPACAM, PTGS2, NRG1, CD69, SHC1, LARS2, TAGLN,
CASK, MMP14, BAX, CD36, SRPRB, PAX2, JMJD1C, TTC12, ANKK1, RNF11, LMO2, NEIL3, HSP90AA1, TPM1, CHRM1, TRPV4, CST6, FBN1, LALBA, HSPD1, NOX1, CYP1A1, MUTYH, FXN, TNFSF13B,
MIR128-1, HNF1B, RCHY1, F12, IP6K2, ERG, HSPG2, CYBB, CLRN1, CYP19A1, TOPBP1, MMP3, ATP8B1, F7, FSHR, CYP27A1, ARMS2, TARDBP, HTT, EIF4A2, NMT1, CDC42, APOA4, MECOM, ERBB3,
SLC26A7, TRIP6, SLC40A1, FLT3, TST, CYBA, MEF2D, RACK1, BIRC5, INS, CABP1, ALB, TPM2, TUFM, SLC6A4, SOD1, CD274, IGF2, FBH1, ITGAM, SERPINI1, CX3CL1, MIR650, ICMT, DMPK,
S100B, PTPRK, RPS19, GFM2, BCL2, SERPINC1, IL15, UCHL1, MIR1271, IDE, NMT2, DVL3, ITGAL, MIR150, UPF1, URGCP, MIR138-1, UNG, XPA, APP, ATP13A2, EGF, SERPINE1, CDKN1A, PLAT,
SAA1, MIR27B, BACE1, EDN1, CCDC80, GH1, PRNP, F8, ADIPOQ, KLF1, MIR99B, LY96, CCND2, S100A14, DEFB4A, NHEJ1, IL11, COMT, SNCA, VCAM1, CDX2, AP3D1, SOX6, NOS3, CEBPA,
IL10, DRD2, MIR100, MCM7, DUSP1, SLC12A3, EBAG9, NOX4, TP63, RAN, ELANE, CHEK1, DUOX1, TNFRSF10A, MLXIPL, FOXO1, EDN3, ITGA5, DRD4, DDX11, MIR10A, ITGB2, SUV39H1, FNDC1, FLG2,
TIMP1, WFDC1, TNFRSF1B, NF1, ITGA2, SIM1, KLF5, GRPR, SGK1, FLT1, CDKN1B, NFKBIA, CYP2E1, FOXL2, PLAG1, AOC3, CBS, PLK1, PRKN, TRPV6, TGFB1, TRPC3, SLC18A1, DUSP12, SRSF6,
STK3, FHIT, CHUK, RHOA, AADAC, IGF1R, MIRLET7A1, RAC1, GCG, ATP7A, HMGB1, TNFSF13, BRCA1, NOTCH1, FN1, COLGALT1, EGR2, SUMO1, LYRM1, CD40LG, HMOX1, EBPL, IL7, SFTPD, RNF115,
KDM4B, PDX1, PDGFD, GAA, CTSK, STAR, DST, F3, ADH4, SNX1, ILF3, H19, PDGFB, GSTM1, CREB1, ATP2C1, MIR203A, MIR16-1, CCN1, CXCL9, NUP214, FXYD2, TAF9, KAT7, CYP2C19,
NOTCH3, MUC5AC, CPB2, IGF1, DIXDC1, IL1A, IL1B, TPD52L2, MIR152, PLAU, CRYAB, CTNND1, STX12, SCN10A, TRPM8, HOXA1, OGG1, DAXX, CCN3, E2F1, MIR92B, SCARB1, TAL1, CCL26, PFN1,
TPO, SPI1, IL6, MIR145, PTN, ABCA1, MIR99A, HNRNPL, IL3RA, APOBEC3C, TNFAIP6, CAV1, JAK2, HFE, ARB2A, MAP3K5, TCF7L2, IMMT, FTMT, RETN, PDCD1, TNFSF10, PTTG1, NID2, WDFY2,
FURIN, CHRFAM7A, SREBF1, ACTN4, TLR2, TXN2, DEFB103B, PON1, BRCA2, TNF, ACKR3, P2RX7, APOE, EP300, ASS1, CCND1, SLC2A4, SLC17A5, HRG, ATF4, FGFBP1, CSF2, IL2RA, FGF19, RAD51,
PPM1D, FGF1, BMI1, FOXO4, ADORA2A, ROMO1, BECN1, OXTR, CYP4F2, SP1, TAPBP, ALDH1B1, GSTP1, AKAP8L, CCL2, MIR501, MT2A, HIF1A, KALRN, SLC22A2, HSPA4, BCL2L1, MIR223, ANGPTL4, SLC44A4,
IL6R, GNRHR, MMP9, POLK, IAPP, CDC50A, ID1, CA4, TRAF2, UCP3, IKBKB, KMT2A, TLR1, MYC, RXFP1, STAT5B, PRPF19, PLIN2, KCNH2, APEX1, STAT2, NKX2-5, PCSK2, ALDH2, DCC,
KCNQ1, CDCP1, RALA, MIR25, CCL5, MAP2K6, BCL2L12, AGT, WWP1, APOA1, CASP3, SFTPA2, RIOX2, FLI1, LIPC, ATM, ATXN3, LMNA, CBX7, NCOA5, POSTN, IL7R, HPD, MEN1, H2AZ1,
PPIA, TLR9, HPSE, CDC25C, BST2, DDX21, ARRB1, AKT1, FTO, SRA1, MAN2A1, XAF1, MIR206, TNFRSF10B, TSLP, CYP2A6, LAMP2, FLG, PRKCD, CADM1, AGTR1, EWSR1, ICAM1, ENG, HMGA2,
AHSG, ID4, TXN, CASP8, TRIM5, SYNRG, BDNF, ACVR1B, SLC18A3, MT1A, F2RL1, IGFBP3, DUOX2, CD14, YAP1, ESR1, IL17A, PIK3CA, CTSL, PTPA, ACACA, PSMA7, MIR130B, H2AZ2, BUB1B,
HDGF, MMP2, CRYGS, SLC1A5, IFNG, PPARA, CXCR4, HSPA8, MAD2L1, PTEN, CD40, KCNJ11, C5AR1, SOCS1, ING4, NFKB1, CDC25A, CCN4, LHCGR, GSK3B, CACNA1H, PTK2, FGFR1, AHR, CRTC2,
TOP2B, CACNA1A, AGXT, SPG11, MIR1-1, MDM2, SLC4A1, MLH1, FGFR2, AGTR2, PRPF8, MAPK3, PLD2, PIK3CG, LDHA, TIMP3, RASSF6, SCN5A, MAP3K7, PRKCA, MT-TL1, SMAD4, TNC, AMER1, TGFB3,
PAK2, PRKACA, NDRG2, MGAT5, MAPK8, LGALS1, CRP, STMN1, CFTR, CLCN1, CCL20, TRPC6, ANXA2R, KRAS, GABRA2, ID2, NUCB2, PPP1R12A, TNIP1, ABCB1, DCN, UMOD, NFE2L2, SLC26A6, CAT,
CFLAR, PRKCQ
